Organism: Mus musculus
Source: miEAA, SM2miR mature

microRNAs (38):
mmu-miR-483-5p, mmu-miR-15a-5p, mmu-miR-323-3p, mmu-miR-666-5p, mmu-miR-125b-5p, mmu-miR-710, mmu-miR-31-5p, mmu-miR-697, mmu-let-7a-5p, mmu-miR-292a-5p, mmu-miR-331-3p, mmu-miR-708-5p, mmu-miR-34c-5p, mmu-miR-709, mmu-miR-719, mmu-miR-299a-3p, mmu-miR-690, mmu-miR-29b-3p, mmu-miR-687, mmu-miR-322-5p, mmu-miR-21a-5p, mmu-miR-181a-5p, mmu-miR-883a-5p, mmu-let-7c-5p, mmu-miR-466f,
mmu-miR-551b-3p, mmu-miR-297b-5p, mmu-miR-382-5p, mmu-miR-26a-5p, mmu-miR-706, mmu-miR-467e-5p, mmu-miR-125a-5p, mmu-miR-200b-3p, mmu-miR-135b-5p, mmu-miR-452-5p, mmu-miR-466a-3p, mmu-miR-142a-3p, mmu-miR-338-3p

microRNA set: Phenethyl isothiocyanate(PEITC)
